# Proteins Involved in Endometriosis

Organism: Homo sapiens
Source: Enrichr library Elsevier Pathway Collection
Set type: genes taking part in a curated pathway
Resource: http://www.transgene.ru/disease-pathways/

Genes (256):
ABCG2, ADAM17, ADIPOQ, AGER, AHR, AIF1, AKR1C3, AKT1, AMH, ANGPT2, ANXA1, ANXA2, AR, BAX, BCL2, BECN1, BIRC3, BIRC5, C3, CAPN7, CCL11, CCL19, CCL2, CCN1, CCNB1,
CCND1, CCR1, CCR2, CCR6, CCR9, CD163, CD44, CD82, CDH1, CDH3, CEBPA, CLDN3, CLDN4, CNTF, COL18A1, COMT, CRH, CRISPLD2, CSF1, CTNNB1, CTSD, CXCL12, CXCL13, CXCL16, CXCL8,
CXCR1, CXCR2, CXCR6, CYP19A1, CYP1A1, CYP2C19, DCN, DNMT1, DNMT3A, DPP4, DPYSL2, DUSP2, EDN1, EGF, EGFR, EPO, ERVW-1, ESR1, ESR2, EZR, F2, F2R, F2RL1, F3, FAS,
FASLG, FCGR3A, FGF1, FGF2, FGF9, FGFR1, FGFR2, FHIT, FKBP4, FLT1, FOS, FOXP3, FSHR, GATA3, GC, GDF15, GH1, GHRH, GHRL, GNRH1, GNRH2, GPER1, GSTM1, GSTT1, HGF,
HIF1A, HMGB1, HNF1B, HNRNPA1, HOXA10, HP, HPGD, HPSE, HSD11B1, HSD17B1, HSD17B2, ICAM1, IDO1, IGF1, IGFBP3, IL10, IL11, IL13, IL15, IL16, IL17A, IL17F, IL17RA, IL17RC, IL18,
IL1A, IL1B, IL1R1, IL1R2, IL1RN, IL2, IL4, IL6, IL6R, ISG20, KIR2DL1, KIR2DS5, KIT, KITLG, KLF11, KLF9, KLRC1, KLRD1, KRAS, L1CAM, LCN2, LEP, LGALS3, LHB, MAPK1,
MAPK14, MAPK8, MEIS1, MET, MIF, MME, MMP1, MMP16, MMP2, MMP3, MMP7, MMP9, MPO, MSI1, MTOR, MYC, NAT2, NCOA1, NFKB1, NGF, NME1, NOS2, NOS3, NPY, NR2F2,
NR5A1, NTF3, OGG1, OPRM1, OXTR, PAEP, PAGE1, PAK1, PAK4, PAPPA, PGR, PGRMC2, PIK3CA, PLK1, POLR2G, POSTN, PPARG, PRKCB, PTEN, PTGER2, PTGER4, PTGES, PTGIS, PTGS1, PTGS2,
PTK2, PTP4A3, RAF1, RARRES2, RRM2, RUNX1, RUNX3, S100A12, SCARB1, SELL, SERPINE1, SERPINF1, SFRP1, SLIT2, SLPI, SNCG, SOCS3, SPP1, SRA1, STAR, STAT3, STAT6, STMN1, STRA6, STS,
SULF1, TAGLN, TDO2, TGFB1, THBS1, TIMP1, TIMP2, TIMP3, TLR4, TLR8, TLR9, TNC, TNF, TNFRSF11B, TNFRSF1A, TNFRSF21, TOB1, TP53, TYK2, UBA52, UCN, VAV1, VDR, VEGFA, VEGFC,
VTN, VWF, WNT4, WNT7A, WT1, XDH
